Organism: Homo sapiens
Source: Harmonizome dataset HPO Gene-Disease Associations
Set type: phenotype
Association: gene-phenotype associations by mapping disease genes to disease phenotypes
Measurement: association by data aggregation

Genes (12):
- ABCC6 (ATP binding cassette subfamily C member 6)
- LRP5 (LDL receptor related protein 5)
- CAPN5 (calpain 5)
- BEST1 (bestrophin 1)
- IKBKG (inhibitor of nuclear factor kappa B kinase regulatory subunit gamma)
- COL4A1 (collagen type IV alpha 1 chain)
- FZD4 (frizzled class receptor 4)
- DNM2 (dynamin 2)
- ATOH7 (atonal bHLH transcription factor 7)
- TREX1 (three prime repair exonuclease 1)
- RB1 (RB transcriptional corepressor 1)
- PROC (protein C, inactivator of coagulation factors Va and VIIIa)

Gene set: hemorrhage of the eye
Bleeding from vessels of the various tissues of the eye. (Human Phenotype Ontology, HP_0011885)
Link: http://compbio.charite.de/hpoweb/showterm?id=HP:0011885
